# androsterone dehydrogenase [NAD(P)+] activity

Organism: Rattus norvegicus
Source: Gene Ontology annotations
Aspect: molecular function
Evidence codes: IBA biological aspect of ancestor; IDA direct assay; IEA electronic annotation; ISO sequence orthology; ISS sequence or structural similarity

Catalysis of the reaction: NAD(P)+ + androsterone = NAD(P)H + H+ + 5-alpha-androstane-3,17-dione.

Genes annotated directly (8):
- Hsd17b6 (hydroxysteroid (17-beta) dehydrogenase 6): enables, IDA PMID:9188497; IEA; ISO
- Rdh5 (retinol dehydrogenase 5): enables, IEA; ISO
- Dhrs9 (dehydrogenase/reductase 9): enables, IEA; ISS; IBA; ISO
- Akr1c3 (aldo-keto reductase family 1, member C3): enables, IBA; ISO
- Akr1c1 (aldo-keto reductase family 1, member C1): enables, ISO
- Rdh16 (retinol dehydrogenase 16): enables, IEA; ISS; ISO
- Akr1c14 (aldo-keto reductase family 1, member C14): enables, IBA; IEA
- Akr1c2 (aldo-keto reductase family 1, member C2): enables, IEA; IBA; ISO

Genes annotated directly: enables, IBA (4):
- Akr1c12 (aldo-keto reductase family 1, member C12)
- Akr1c12l1 (aldo-keto reductase family 1, member C12-like 1)
- Akr1c19 (aldo-keto reductase family 1, member C19)
- Akr1c13 (aldo-keto reductase family 1, member C13)

Identifier: GO:0047023
Parent terms: is a steroid dehydrogenase activity, acting on the CH-OH group of donors, NAD or NADP as acceptor
